GO term: trace-amine receptor activity
Species: Mus musculus
Database: Gene Ontology annotations
Description: Combining with a trace amine to initiate a change in cell activity. Trace amines are biogenic amines that are synthesized from aromatic amino acids and are substrates for monoamine oxidase, and are therefore detectable only at trace levels in mammals.
Identifier: GO:0001594
Parent terms: is a G protein-coupled amine receptor activity
Child terms with annotated genes: trimethylamine receptor activity (1)
Aspect: molecular function
Evidence codes: IBA biological aspect of ancestor; IDA direct assay; IEA electronic annotation; IMP mutant phenotype; ISO sequence orthology

Genes annotated directly (15):
- Taar1 (trace amine-associated receptor 1): enables, IDA PMID:15718104; IDA PMID:17212650; IDA PMID:37935376; IDA PMID:37963465; 4 more
- Taar2 (trace amine-associated receptor 2): enables, IEA; IBA
- Taar3 (trace amine-associated receptor 3): enables, IDA PMID:16878137; IDA PMID:22545963; IMP PMID:30038239; IEA; 1 more
- Taar4 (trace amine-associated receptor 4): enables, IDA PMID:22545963; IMP PMID:30038239; IDA PMID:37225986; IEA; 3 more
- Taar5 (trace amine-associated receptor 5): enables, IDA PMID:22545963; IDA PMID:37225986; IEA; IBA; 1 more
- Taar6 (trace amine-associated receptor 6): enables, IDA PMID:37225986; IEA; IBA
- Taar7a (trace amine-associated receptor 7A): enables, IEA; IBA
- Taar7b (trace amine-associated receptor 7B): enables, IDA PMID:22545963; IEA; IBA; ISO
- Taar7d (trace amine-associated receptor 7D): enables, IDA PMID:37225986; IEA; IBA; ISO
- Taar7e (trace amine-associated receptor 7E): enables, IDA PMID:22545963; IEA; IBA; ISO
- Taar7f (trace amine-associated receptor 7F): enables, IDA PMID:16878137; IDA PMID:22545963; IEA; IBA; 1 more
- Taar8a (trace amine-associated receptor 8A): enables, IEA; IBA
- Taar8b (trace amine-associated receptor 8B): enables, IEA; IBA; ISO
- Taar8c (trace amine-associated receptor 8C): enables, IDA PMID:22545963; IEA; IBA; ISO
- Taar9 (trace amine-associated receptor 9): enables, IDA PMID:34600890; IDA PMID:35177711; IDA PMID:37225986; IEA; 2 more
